autosomal recessive limb-girdle muscular dystrophy type 2I
Mus musculus, Alliance of Genome Resources disease annotations

An autosomal recessive limb-girdle muscular dystrophy that has material basis in homozygous or compound heterozygous mutation in the gene encoding fukutin-related protein (FKRP) on chromosome 19q13.3.

Identifier: DOID:0110299
Synonyms: autosomal recessive limb-girdle muscular dystrophy 9; LGMD2I; LGMDR9; limb-girdle muscular dystrophy due to FKRP deficiency; limb-girdle muscular dystrophy-dystroglycanopathy, FRKP-related; limb-girdle muscular dystrophy-dystroglycanopathy, type C5
Parent terms: is a autosomal recessive limb-girdle muscular dystrophy
Evidence codes: IEA electronic annotation; TAS traceable author statement

Associated genes (1):
- Fkrp (fukutin related protein): implicated, TAS (Fkrp<tm1Itl>) PMID:20675713; TAS (Fkrp<tm1.1Pg>) PMID:26574668; TAS (Fkrp<tm1Scbr>) PMID:24234655 | implicated via orthology, IEA based on FKRP (Hsa)
